Organism: Schizosaccharomyces pombe
Source: PomBase single-locus phenotype annotations

Genes whose perturbation gives this phenotype (4):
- plo1 (Polo kinase Plo1): plo1+ (wild_type, Overexpression, microscopy) PMID:9852154
- mid1 (anillin-related medial ring protein Mid1): mid1-9A (amino_acid_mutation, Not assayed or wild type, microscopy) PMID:30853434
- tea1 (cell end marker Tea1): tea1+ (wild_type, Overexpression, microscopy) PMID:9200612
- ypt3 (Rab11 family GTPase Ypt3): ypt3-i5 (unknown, Not assayed or wild type, microscopy) PMID:27082518

Phenotype: increased protein localization to medial cortex during vegetative growth
A cell phenotype in which the localization of a protein to the medial cortex is increased in the vegetative growth phase of the life cycle.
Identifier: FYPO:0001677
Synonyms: increased protein localisation to medial cortex during vegetative growth; increased protein localization to medial ring during vegetative growth
Parent terms: is a abnormal protein localization to medial cortex during vegetative growth
Child terms with annotated genes: increased protein localization to medial cortex during mitotic telophase (1)
